Organism: Homo sapiens
Source: GenCC gene-disease validity submissions

Genes (1):
- HFM1 (helicase for meiosis 1): limited (unknown, Labcorp Genetics (formerly Invitae)) PMID:24597873 PMID:26679638; limited (autosomal dominant, PanelApp Australia) PMID:31279343; strong (autosomal recessive, PanelApp Australia) PMID:23555294 PMID:24597873

Disease: premature ovarian failure 9
Identifier: MONDO:0014322
